Set: periodic
Species: Homo sapiens
Database: Harmonizome dataset GeneRIF Biological Term Annotations
Set type: biological term
Association: gene-biological term associations from literature-supported statements describing functions of genes
Measurement: association by literature curation

Genes (48):
ABCC9, ADIPOQ, ANGPTL2, AURKA, BTBD9, CACNA1A, CACNA1S, CCNB1, CDK1, CLDN19, CLOCK, DLL4, ESR1, FCGR1A, FCGR3A, FRMD7, FTH1, GNRH1, HAT1, ICAM1, IL1B, IL1RN, IL6, KAT5, KCNJ2,
LEP, MAP2K5, MEFV, MEIS1, MIF, MVK, NAMPT, NLRP12, NLRP3, NOD2, PER1, PTPRD, RETN, S100P, SCN4A, SPAG7, TFF1, TNF, TNFRSF1A, TOP1, TOX3, XBP1, XIAP
